Organism: Homo sapiens
Source: Enrichr library PheWeb 2019
Set type: genes mapped to variants associated with a trait
Resource: http://pheweb.sph.umich.edu/

Genes (16):
AC003101.1, ADARB2, CDH8, DMD, DMRT2, LAMB1, LHFPL3, LRATD2, MAFB, NOBOX, NPHP4, NSG2, TMC2, TMEM229A, TPK1, ZNF343

Set: Disorders of muscle, ligament, and fascia
